Gene set: GOBP_SHORT_CHAIN_FATTY_ACID_CATABOLIC_PROCESS
Species: Mus musculus
Database: MSigDB 2026.2.Mm, GO biological process
Description: short-chain fatty acid catabolic process
Exact source: GO:0019626

Members (10):
- Acads (acyl-Coenzyme A dehydrogenase, short chain)
- Ces1a (carboxylesterase 1A)
- Ces1b (carboxylesterase 1B)
- Ces1c (carboxylesterase 1C)
- Ces1d (carboxylesterase 1D)
- Ces1e (carboxylesterase 1E)
- Ces1f (carboxylesterase 1F)
- Ces1g (carboxylesterase 1G)
- Ces1h (carboxylesterase 1H)
- Phyh (phytanoyl-CoA hydroxylase)
